# increased centromere central core transcript level

Organism: Schizosaccharomyces pombe
Source: PomBase single-locus phenotype annotations

A cell phenotype observed in the vegetative growth phase of the life cycle in which RNAs transcribed from the centromere central core are present at greater levels than normal. Normally, the central core is not transcribed.

Genes whose perturbation gives this phenotype (5):
- alm1 (nucleoporin Alm1): alm1delta (deletion, microscopy) PMID:28974540
- ani1 (FKBP-type peptidyl-prolyl cis-trans isomerase): ani1delta (deletion, transcript expression level) PMID:29194511
- ani2 (FKBP-type peptidyl-prolyl cis-trans isomerase): ani2delta (deletion, transcript expression level) PMID:29194511
- cdc20 (DNA polymerase epsilon catalytic subunit Cdc20): cdc20-P7 (unknown, Not assayed or wild type, quantitative PCR) PMID:23267073
- raf1 (CLRC ubiquitin ligase complex WD repeat subunit Raf1/Dos1): raf1delta (deletion, quantitative PCR) PMID:23267073

Identifier: FYPO:0006353
Synonyms: increased centromere central core RNA level; increased centromere central core-derived RNA level during vegetative growth; increased centromere central core-derived RNA transcript level; increased centromeric core transcript level
Parent terms: is a increased centromeric transcript level
